acetyltransferase activity
Arabidopsis thaliana, Gene Ontology annotations

Catalysis of the transfer of an acetyl group to an acceptor molecule.

Identifier: GO:0016407
Synonyms: acetylase activity
Parent terms: is a acyltransferase activity, transferring groups other than amino-acyl groups
Child terms with annotated genes: N-acetyltransferase activity (47); O-acetyltransferase activity (52); S-acetyltransferase activity (5); C-acetyltransferase activity (3); tRNA uridine(34) acetyltransferase activity (1)
Aspect: molecular function
Evidence codes: IBA biological aspect of ancestor; IDA direct assay; IEA electronic annotation; IGI genetic interaction; IMP mutant phenotype

Genes annotated directly (3):
- CTF7 (protein CTF7): enables, IDA PMID:20671110
- AT3G03210 (Pmr5/Cas1p GDSL/SGNH-like acyl-esterase family protein): enables, IGI with ESK1 PMID:25681330; IMP PMID:25681330; IBA
- HAG1 (histone acetyltransferase of the GNAT family 1): enables, IDA PMID:26095998

Genes annotated directly: enables, IEA (12):
- AT1G18335 (Acyl-CoA N-acyltransferases (NAT) superfamily protein)
- AT2G30090 (Acyl-CoA N-acyltransferases (NAT) superfamily protein)
- AT3G22560 (Acyl-CoA N-acyltransferases (NAT) superfamily protein)
- AT2G32020 (Acyl-CoA N-acyltransferases (NAT) superfamily protein)
- AT2G32030 (Acyl-CoA N-acyltransferases (NAT) superfamily protein)
- AT2G41450 (N-acetyltransferase)
- AT1G21770 (Acyl-CoA N-acyltransferases (NAT) superfamily protein)
- AT5G67430 (Acyl-CoA N-acyltransferases (NAT) superfamily protein)
- AT5G63900 (Acyl-CoA N-acyltransferase with RING/FYVE/PHD-type zinc finger domain-containing protein)
- AT5G16800 (Acyl-CoA N-acyltransferases (NAT) superfamily protein)
- AT5G11340 (Acyl-CoA N-acyltransferases (NAT) superfamily protein)
- AT1G03650 (Acyl-CoA N-acyltransferases (NAT) superfamily protein)

Genes annotated directly: enables, IBA (6):
RWA4, RWA1, TBL15, RWA3, RWA2, TBL14

Further genes annotated to more specific terms (102):
- TBL20 (TRICHOME BIREFRINGENCE-LIKE 20)
- TBL19 (TRICHOME BIREFRINGENCE-LIKE 19)
- SRT1 (sirtuin 1)
- SRT2 (sirtuin 2)
- AT4G19985 (Acyl-CoA N-acyltransferases (NAT) superfamily protein)
- TBL18 (TRICHOME BIREFRINGENCE-LIKE 18)
- TBL32 (TRICHOME BIREFRINGENCE-LIKE 32)
- HAM1
- TBL12 (trichome birefringence-like protein (DUF828))
- NSI (nuclear shuttle interacting)
- SERAT2;1 (serine acetyltransferase 2;1)
- HAF01 (HAC13 protein (HAC13))
- TBL31 (trichome birefringence-like protein (DUF828))
- AT5G13780 (Acyl-CoA N-acyltransferases (NAT) superfamily protein)
- AT3G24870 (Helicase/SANT-associated, DNA binding protein)
- TBL7 (TRICHOME BIREFRINGENCE-LIKE 7)
- TBL43 (TRICHOME BIREFRINGENCE-LIKE 43)
- TBL8 (TRICHOME BIREFRINGENCE-LIKE 8)
- ROS4 (Acyl-CoA N-acyltransferase with RING/FYVE/PHD-type zinc finger protein)
- TBL3 (trichome birefringence-like protein (DUF828))
- TBL35 (TRICHOME BIREFRINGENCE-LIKE 35)
- AT3G13930 (Dihydrolipoamide acetyltransferase, long form protein)
- TBL38 (TRICHOME BIREFRINGENCE-LIKE 38)
- HAC1 (histone acetyltransferase of the CBP family 1)
- TBL22 (TRICHOME BIREFRINGENCE-LIKE 22)
- GTE6 (general transcription factor group E6)
- MCC1 (MEIOTIC CONTROL OF CROSSOVERS1)
- AT1G54220 (Dihydrolipoamide acetyltransferase, long form protein)
- ACAT2 (acetoacetyl-CoA thiolase 2)
- AT1G24040 (Acyl-CoA N-acyltransferases (NAT) superfamily protein)
- CHAT (acetyl CoA:(Z)-3-hexen-1-ol acetyltransferase)
- TBL23 (TRICHOME BIREFRINGENCE-LIKE 23)
- HAF2 (histone acetyltransferase of the TAFII250 family 2)
- AT1G77540 (Acyl-CoA N-acyltransferases (NAT) superfamily protein)
- TBL21 (TRICHOME BIREFRINGENCE-LIKE 21)
- TBL34 (TRICHOME BIREFRINGENCE-LIKE 34)
- TBL33 (TRICHOME BIREFRINGENCE-LIKE 33)
- AT4G28030 (Acyl-CoA N-acyltransferases (NAT) superfamily protein)
- TBL26 (TRICHOME BIREFRINGENCE-LIKE 26)
- HAM2
- HAC5 (histone acetyltransferase of the CBP family 5)
- PMR5 (Pmr5/Cas1p GDSL/SGNH-like acyl-esterase family protein (DUF828))
- TBL10 (trichome birefringence-like protein (DUF828))
- TBL16 (TRICHOME BIREFRINGENCE-LIKE 16)
- GAS41 (YEATS family protein)
- TBL11 (TRICHOME BIREFRINGENCE-LIKE 11)
- ELO3 (radical SAM domain-containing protein / GCN5-related N-acetyltransferase (GNAT) family protein)
- AT2G04845 (Acyl-CoA N-acyltransferases (NAT) superfamily protein)
- HAC2 (histone acetyltransferase of the CBP family 2)
- AT1G10490 (GNAT acetyltransferase (DUF699))
- HAC4 (histone acetyltransferase of the CBP family 4)
- TBL13 (TRICHOME BIREFRINGENCE-LIKE 13)
- AT2G32520 (alpha/beta-Hydrolases superfamily protein)
- SERAT1;1 (serine acetyltransferase 1;1)
- ATSERAT3;1 (Trimeric LpxA-like enzymes superfamily protein)
- TBL1 (trichome birefringence-like protein (DUF828))
- TBL9 (TRICHOME BIREFRINGENCE-LIKE 9)
- LTA3 (Dihydrolipoamide acetyltransferase, long form protein)
- TBL6 (TRICHOME BIREFRINGENCE-LIKE 6)
- AT1G72030 (Acyl-CoA N-acyltransferases (NAT) superfamily protein)
- TBL25 (TRICHOME BIREFRINGENCE-LIKE 25)
- NATA1 (Acyl-CoA N-acyltransferases (NAT) superfamily protein)
- AT3G49400 (Transducin/WD40 repeat-like superfamily protein)
- LTA2 (2-oxoacid dehydrogenases acyltransferase family protein)
- TBL5 (TRICHOME BIREFRINGENCE-LIKE 5)
- TBL4 (TRICHOME BIREFRINGENCE-LIKE 4)
- AT5G58450 (Tetratricopeptide repeat (TPR)-like superfamily protein)
- AT2G31110 (trichome birefringence-like protein (DUF828))
- TBL45 (TRICHOME BIREFRINGENCE-LIKE 45)
- ATXR5 (TRITHORAX-RELATED PROTEIN 5)
- AT2G39020 (Acyl-CoA N-acyltransferases (NAT) superfamily protein)
- HLS1 (Acyl-CoA N-acyltransferases (NAT) superfamily protein)
- TBL24 (TRICHOME BIREFRINGENCE-LIKE 24)
- HAC12 (histone acetyltransferase of the CBP family 12)
- MBD9 (methyl-CPG-binding domain 9)
- AT5G06700 (trichome birefringence-like protein (DUF828))
- AACT1
- ATMAK3 (Acyl-CoA N-acyltransferases (NAT) superfamily protein)
- TBL42 (TRICHOME BIREFRINGENCE-LIKE 42)
- GNA1 (glucose-6-phosphate acetyltransferase 1)
- ATXR6 (TRITHORAX-RELATED PROTEIN 6)
- SERAT3;2 (serine acetyltransferase 3;2)
- AT3G57940 (GNAT acetyltransferase (DUF699))
- TBL28 (TRICHOME BIREFRINGENCE-LIKE 28)
- ESK1 (trichome birefringence-like protein (DUF828))
- HAG2 (histone acetyltransferase of the GNAT family 2)
- AT3G52100 (RING/FYVE/PHD-type zinc finger family protein)
- TBL36 (TRICHOME BIREFRINGENCE-LIKE 36)
- AT1G26220 (Acyl-CoA N-acyltransferases (NAT) superfamily protein)
- EMB3003 (2-oxoacid dehydrogenases acyltransferase family protein)
- SERAT2;2 (serine acetyltransferase 2;2)
- AT2G06025 (Acyl-CoA N-acyltransferases (NAT) superfamily protein)
- AT3G61020 (miscRNA)
- YLS7 (trichome birefringence-like protein (DUF828))
- TBL27 (TRICHOME BIREFRINGENCE-LIKE 27)
- AT1G03150 (Acyl-CoA N-acyltransferases (NAT) superfamily protein)
- TBL37 (TRICHOME BIREFRINGENCE-LIKE 37)
- TBL39 (TRICHOME BIREFRINGENCE-LIKE 39)
- TBL2 (trichome birefringence-like protein (DUF828))
- TBL30 (trichome birefringence-like protein (DUF828))
- TBL41 (TRICHOME BIREFRINGENCE-LIKE 41)
- AT2G39000 (Acyl-CoA N-acyltransferases (NAT) superfamily protein)
